Gene list: COPB1
Species: Homo sapiens
Database: Harmonizome dataset Pathway Commons Protein-Protein Interactions
Description: coatomer protein complex, subunit beta 1. This gene encodes a protein subunit of the coatomer complex associated with non-clathrin coated vesicles. The coatomer complex, also known as the coat protein complex 1, forms in the cytoplasm and is recruited to the Golgi by activated guanosine triphosphatases. Once at the Golgi membrane, the coatomer complex may assist in the movement of protein and lipid components back to the endoplasmic reticulum. Alternatively spliced transcript variants have been described. [provided by RefSeq, Jan 2009] (NCBI Entrez Gene Database, 1315)
Link: http://www.ncbi.nlm.nih.gov/gene/1315
Set type: interacting protein
Association: protein-protein associations from low-throughput or high-throughput protein-protein interaction data
Measurement: association by data aggregation

Genes (2431):
AAK1 AARS1 ABCD1 ABCD3 ABCF1 ABCF3 ABI1 ABO ABR ACACA ACADVL ACAP2 ACBD5 ACIN1 ACLY ACOT11 ACOT13 ACOT8 ACOX1 ACP1 ACSF2 ACSL1 ACSL3 ACSL4 ACSL5
ACSS2 ACTA2 ACTB ACTBL2 ACTG1 ACTG2 ACTL6A ACTN1 ACTN2 ACTN3 ACTN4 ACTR1A ACTR2 ACTR3 ADAM10 ADAM19 ADAP1 ADD1 ADD3 ADK ADNP ADRM1 AFDN AFG2A AFG2B
AFG3L2 AGK AGO1 AGO2 AGO3 AGPAT5 AGPS AGR2 AGRN AHCY AHNAK AIDA AIFM1 AIMP1 AIMP2 AIP AKAP8 AKAP8L AKR1C1 AKR7A2 AKT1 AKT1S1 ALAD ALB ALDH18A1
ALDH1B1 ALDH1L2 ALDH2 ALDH3A2 ALDOA ALG1 ALYREF AMPD1 ANAPC1 ANAPC2 ANAPC7 ANKFY1 ANKRD11 ANLN ANP32A ANP32B ANPEP ANXA1 ANXA11 ANXA2 ANXA3 ANXA4 ANXA5 ANXA6 ANXA7
ANXA9 AP1B1 AP1G1 AP1M2 AP1S1 AP2A1 AP2A2 AP2B1 AP2M1 AP3B1 AP3D1 AP3M1 AP3S1 APBB1IP APEH APEX1 API5 APMAP APOB APOBEC3B APOBEC3C APOL2 APP APPL2 AQR
ARAF ARAP1 ARAP3 ARCN1 ARF1 ARF3 ARF4 ARF5 ARF6 ARFGEF1 ARFGEF2 ARFIP1 ARFRP1 ARG1 ARGLU1 ARHGAP1 ARHGAP17 ARHGAP18 ARHGAP35 ARHGAP4 ARHGAP8 ARHGDIB ARHGEF1 ARHGEF10L ARHGEF2
ARHGEF26 ARHGEF7 ARID1A ARL1 ARL15 ARL2 ARL5A ARL6IP1 ARL8A ARL8B ARPC3 ARPC4 ARRB1 ASAH1 ASPH ASPSCR1 ATAD1 ATAD3A ATAD3B ATAD3C ATG3 ATG4A ATG4B ATG5 ATG7
ATL2 ATL3 ATM ATP1A1 ATP1A2 ATP1A3 ATP1A4 ATP1B3 ATP2A1 ATP2A2 ATP2A3 ATP2B1 ATP2B2 ATP2B3 ATP2B4 ATP4A ATP5F1A ATP5F1B ATP5F1C ATP5MF ATP5MK ATP5PB ATP5PO ATP6V0C ATP6V0D1
ATP6V1A ATP6V1B2 ATP6V1C1 ATP6V1C2 ATP6V1D ATP6V1E1 ATP6V1G1 ATP6V1H ATR ATRX ATXN10 ATXN2L AUP1 AURKA AURKB AXIN1 AZI2 B3GAT3 B3GNT1 BABAM1 BABAM2 BAG2 BAG4 BAG6 BAIAP2
BAZ1A BAZ1B BCAP29 BCAP31 BCAS2 BCCIP BCL7C BCLAF1 BCR BEND5 BET1 BET1L BID BIN1 BLM BLOC1S1 BLOC1S2 BLOC1S4 BLOC1S5 BLOC1S6 BMP2K BNIP1 BPNT1 BRD2 BRD4
BRD7 BRD8 BRIX1 BROX BSG BTAF1 BUB1 BUB1B BUB3 BZW1 BZW2 C10orf90 C11ORF48 C11orf58 C18orf32 C1QBP CAB39 CACYBP CAD CADPS2 CALCOCO2 CALM1 CALR CAMK1D CAMK2D
CAMK2G CAMKK2 CAND1 CANX CAP1 CAPG CAPN2 CAPNS1 CAPRIN1 CAPZA1 CAPZA2 CAPZB CARD10 CARD9 CARS1 CASK CASP10 CASP3 CAT CAVIN1 CBS CBX3 CCDC22 CCDC50 CCDC85C
CCNB1 CCNC CCND1 CCNT1 CCT2 CCT3 CCT4 CCT5 CCT6A CCT7 CCT8 CD44 CD46 CD81 CD9 CDC16 CDC20 CDC23 CDC27 CDC37 CDC42 CDC42BPB CDC42BPG CDC42EP1 CDC42SE2
CDC5L CDC73 CDH1 CDIPT CDK1 CDK11A CDK12 CDK19 CDK2 CDK3 CDK4 CDK5 CDK9 CDKN2AIP CELF2 CENPV CEPT1 CERS1 CES2 CFL1 CFTR CHD1L CHD3 CHD4 CHD7
CHD8 CHEK1 CHERP CHI3L1 CHLSN CHMP1A CHMP1B CHMP2A CHMP4B CHMP5 CHMP6 CHP1 CHTOP CIB1 CIP2A CISD2 CIZ1 CKAP4 CKAP5 CKB CLASP1 CLASP2 CLCC1 CLCN7 CLDN3
CLGN CLIC1 CLIC2 CLIC5 CLINT1 CLN5 CLN6 CLNS1A CLP1 CLPB CLPP CLPTM1 CLPX CLTA CLTB CLTC CLTCL1 CNN2 CNOT1 CNOT10 CNOT11 CNOT12 CNOT3 CNOT9 CNPY3
COASY COG1 COG3 COG4 COG5 COG6 COL8A1 COLGALT1 COMMD3 COMMD5 COMT COPA COPB2 COPE COPG1 COPG2 COPS2 COPS3 COPS4 COPS5 COPS6 COPS7A COPS7B COPS8 COPZ1
COPZ2 CORO1B CORO1C CORO7 COXFA4 CPLX1 CPNE1 CPNE3 CPSF1 CPSF2 CPSF3 CPSF4 CPSF6 CPSF7 CPT1A CSDE1 CSE1L CSK CSNK1A1 CSNK1D CSNK2A1 CSNK2A2 CSNK2B CST4 CSTB
CSTF1 CSTF3 CTNNA1 CTNNB1 CTNND1 CTPS1 CTPS2 CTSA CTTN CUL1 CUL2 CUL3 CUL4A CUL4B CUX1 CWC15 CYB5R3 CYB5R4 CYFIP1 CYFIP2 CYP2C8 CYP51A1 CYRIA CYRIB CYTH1
CYTH2 CYTH3 DAB2 DAP3 DARS1 DARS2 DAZAP1 DCD DCTN1 DCTN2 DCTN3 DDB1 DDHD2 DDOST DDR1 DDX1 DDX17 DDX18 DDX19A DDX19B DDX20 DDX21 DDX23 DDX39A DDX39B
DDX3X DDX3Y DDX4 DDX41 DDX42 DDX46 DDX47 DDX5 DDX6 DENND3 DEPDC7 DGAT2L7P DGKK DGKQ DHCR24 DHCR7 DHRS7 DHRS7B DHX15 DHX16 DHX30 DHX33 DHX38 DHX40 DHX8
DHX9 DIAPH1 DIAPH3 DIDO1 DIMT1 DLAT DLD DLST DMAP1 DNAAF5 DNAJA1 DNAJA2 DNAJA3 DNAJA4 DNAJB1 DNAJB11 DNAJB12 DNAJC10 DNAJC13 DNAJC7 DNAJC9 DNHD1 DNM1 DNM1L DNM2
DNM3 DNMBP DOCK1 DOCK2 DOCK5 DOCK6 DOCK7 DOCK8 DOP1B DPF2 DPM1 DPYSL2 DRD3 DRG1 DSC1 DSG1 DSP DST DSTN DTNBP1 DTYMK DUSP23 DUSP3 DYNC1H1 DYNC1I2
DYNC1LI1 DYNC1LI2 DYNLL1 DYNLRB1 EBNA1BP2 ECPAS ECSIT ECT2 EDC4 EEA1 EEF1A1 EEF1A1P5 EEF1A2 EEF1B2 EEF1D EEF1G EEF2 EEFSEC EFHD2 EFTUD2 EGFR EHD1 EHD4 EHMT1 EIF2B1
EIF2B2 EIF2B3 EIF2B4 EIF2B5 EIF2D EIF2S1 EIF2S2 EIF2S3 EIF3A EIF3B EIF3C EIF3D EIF3E EIF3F EIF3G EIF3H EIF3I EIF3K EIF3L EIF4A1 EIF4A2 EIF4A3 EIF4G1 EIF4G2 EIF4G3
EIF4H EIF5 EIF5A EIF5A2 EIF5B ELAVL1 ELF2 ELMO1 ELMO2 ELMO3 ELOC ELP1 EMD EMG1 EML4 ENAH ENO1 ENO2 EPB41 EPB41L2 EPB41L3 EPB41L5 EPCAM EPHA2 EPHB2
EPHX1 EPN1 EPPK1 EPRS1 EPS15 EPS8 EPS8L2 EPS8L3 ERAL1 ERAP1 ERBB3 ERBB4 ERBIN ERCC1 ERCC6L ERGIC1 ERGIC2 ERGIC3 ERH ERLIN1 ERLIN2 ERP44 ESYT1 ESYT2 ETF1
ETHE1 ETV6 EWSR1 EXOC1 EXOC2 EXOC3 EXOC4 EXOC5 EXOC6 EXOC7 EXOC8 EXOSC10 EXOSC2 EXOSC6 EXPH5 EZH2 EZR F8 FAF1 FAF2 FAM120A FANCD2 FANCI FAR1 FAR2
FARSB FASN FAT1 FAU FBXO22 FBXO6 FCSK FDFT1 FEN1 FER FERMT1 FERMT3 FGD3 FGD4 FHOD1 FIG4 FIP1L1 FKBP8 FLG2 FLII FLNA FLNB FLNC FLOT1 FLOT2
FMNL1 FN1 FNBP1L FNTA FNTB FOXB1 FOXK1 FOXK2 FRMPD3 FSCN1 FUBP1 FUOM FUS FYCO1 FYTTD1 G3BP1 G3BP2 G6PD GAA GABARAP GABARAPL2 GADD45GIP1 GAK GALC GALE
GALK1 GANAB GAPDH GAPVD1 GAR1 GARS1 GART GATAD2A GATAD2B GBA1 GBE1 GBF1 GCDH GCN1 GDI1 GDI2 GDPD1 GEMIN4 GEMIN5 GEMIN6 GET3 GET4 GFAP GFPT1 GFPT2
GIGYF2 GLMN GLRX3 GLUD1 GLYR1 GM2A GMDS GMPS GNA11 GNA12 GNA13 GNA14 GNAI1 GNAI2 GNAI3 GNAL GNAO1 GNAQ GNAS GNAT3 GNB1 GNB3 GNE GNL3 GNPAT
GOLGA2 GOLGA7 GOLGB1 GOLIM4 GOLPH3 GOLPH3L GOLT1B GOPC GOSR1 GOSR2 GPA33 GPAT4 GPN1 GPRC5A GPS2 GRB2 GRIPAP1 GRK2 GRK3 GRTP1 GRWD1 GSDME GSK3A GSK3B GSN
GSPT1 GSTK1 GSTO1 GSTP1 GTF2I GTF3C1 GTF3C2 GTF3C3 GTF3C4 GTF3C5 GTF3C6 GTPBP1 GTPBP4 GULP1 GYS1 H1-1 H1-5 H2AC1 H2AZ2 H2BC11 H2BC12L H2BC21 H4C6 HACD3 HADHA
HADHB HARS1 HAT1 HAUS1 HAUS3 HAUS7 HAX1 HBD HBS1L HCFC1 HCLS1 HDAC1 HDAC10 HDAC2 HDAC5 HDAC6 HDLBP HEATR1 HEATR3 HEBP1 HECTD1 HELLS HGS HIC2 HIGD1A
HIP1 HIP1R HIRA HLA-A HLA-B HLA-C HLA-DPB1 HLA-G HLA-H HLTF HM13 HMGA1 HMGB1 HMGB2 HNF4A HNRNPA0 HNRNPA1 HNRNPA2B1 HNRNPA3 HNRNPAB HNRNPC HNRNPCL1 HNRNPD HNRNPDL HNRNPF
HNRNPH1 HNRNPH2 HNRNPH3 HNRNPK HNRNPL HNRNPM HNRNPR HNRNPU HNRNPUL1 HNRNPUL2 HOOK1 HOOK2 HRNR HSD17B12 HSD17B4 HSDL2 HSP90AA1 HSP90AA2P HSP90AA4P HSP90AB1 HSP90AB2P HSP90AB4P HSP90B1 HSPA12A HSPA1B
HSPA1L HSPA2 HSPA4 HSPA4L HSPA5 HSPA6 HSPA7 HSPA8 HSPA9 HSPB1 HSPBP1 HSPD1 HSPG2 HSPH1 HTATSF1 HTT HUWE1 HYOU1 IARS1 ID1 IDH1 IDH2 IDI1 IDS IFIH1
IFIT5 IFRD1 IGF2BP1 IGF2BP3 IGF2R IK IKBIP IKBKB IKBKE IKBKG ILF2 ILF3 ILK ILKAP IMMT IMPDH2 INTS1 INTS12 INTS13 INTS3 INTS6 INTS8 IPCEF1 IPO4 IPO5
IPO7 IPO8 IPO9 IQCB1 IQGAP1 IQGAP2 IQGAP3 IQSEC1 IRAK3 IRF9 IRS4 IST1 ITGA2 ITGA3 ITGA4 ITGA5 ITGA6 ITGAV ITGB1 ITGB2 ITGB4 ITPK1 JAK1 JUP KANK2
KANSL1 KARS1 KCNK3 KCNK9 KCTD12 KDELR1 KDELR2 KDM1A KEAP1 KHDRBS1 KHSRP KIDINS220 KIF11 KIF1A KIF20B KIF21A KIF27 KIF2A KIF2C KIF4A KIF5A KIF5B KIF5C KIFBP KIFC1
KLB KLC1 KLC2 KLC4 KLHDC2 KLHL12 KMT2D KNL1 KNTC1 KPNA1 KPNA2 KPNB1 KRAS KRT1 KRT10 KRT13 KRT14 KRT15 KRT16 KRT17 KRT18 KRT19 KRT2 KRT24 KRT27
KRT31 KRT4 KRT5 KRT6A KRT6B KRT7 KRT71 KRT73 KRT75 KRT77 KRT78 KRT8 KRT80 KRT9 KTI12 KTN1 KYAT3 LAGE3 LAMB2 LAMP1 LAMP2 LAMTOR3 LANCL1 LAP3 LARP1
LARP4B LARS1 LAS1L LASP1 LBR LCP1 LDHA LDHB LDLRAP1 LEMD3 LENG9 LETM1 LGALS1 LGALS3 LGALS3BP LGALS4 LGMN LGR5 LIMA1 LIMS1 LIN7C LLGL2 LMAN1 LMAN2 LMBR1
LMNA LMO7 LPCAT1 LPCAT2 LRBA LRCH4 LRP10 LRPPRC LRRC1 LRRC40 LRRC47 LRRC57 LRRC59 LRRC8C LRRFIP1 LRWD1 LSG1 LSM12 LTN1 LTV1 LUC7L2 LYN LYPLAL1 LYZ LZTR1
LZTS2 M6PR MACC1 MACF1 MAD1L1 MAD2L1 MAGED1 MAGED2 MAGEE2 MAIP1 MAN1B1 MAP1A MAP1B MAP1LC3A MAP1S MAP2K2 MAP2K3 MAP2K4 MAP2K7 MAP3K11 MAP4 MAP7 MAP7D1 MAPK1 MAPK13
MAPK14 MAPK3 MAPK7 MAPK8 MAPK8IP3 MAPKAPK2 MAPKAPK3 MAPRE1 MARCKS MARCKSL1 MARK1 MARK2 MARK3 MARK4 MARS1 MAT2A MATR3 MBD3 MCCC2 MCM2 MCM3 MCM4 MCM6 MDH2 MDN1
MED12 MED12L MED13 MED13L MED14 MED15 MED16 MED17 MED20 MED23 MED24 MED25 MED26 MED27 MED29 MED4 MED8 MED9 MELK MET METTL13 MGME1 MICOS13 MIF MINPP1
MLEC MLF2 MLH1 MLKL MOB1B MOGS MON2 MORF4L1 MORF4L2 MOSPD2 MOV10 MPP1 MPP2 MRE11 MROH1 MRPL13 MRPS11 MRPS14 MRPS22 MRPS23 MRPS28 MRPS34 MRPS6 MRTO4 MSH2
MSH6 MSN MTA1 MTA2 MTA3 MTAP MTDH MTHFD1 MTHFD1L MTHFD2 MTOR MTREX MTX1 MVB12A MVP MX1 MYBBP1A MYCBP2 MYH10 MYH11 MYH14 MYH9 MYL12A MYL12B MYL4
MYL6 MYL6B MYO15B MYO18A MYO1B MYO1C MYO1D MYO1E MYO1F MYO6 MYO7B MYOF NAA15 NAAA NACA NACC1 NADSYN1 NAGLU NAP1L1 NAP1L4 NAPA NAPG NARS1 NAT10 NBN
NCAPD2 NCAPG NCAPH NCBP1 NCKAP1 NCKAP1L NCLN NCOA5 NCOR1 NCOR2 NCSTN NDC80 NDUFA2 NDUFA5 NDUFA8 NDUFA9 NDUFS1 NDUFS2 NDUFS3 NDUFV2 NECAP2 NEDD1 NEDD4 NEK1 NEK6
NEK9 NELFB NELFCD NEU1 NF1 NF2 NFIC NFKB1 NFKB2 NHERF1 NHERF2 NHP2 NIBAN1 NIBAN2 NIP7 NIPBL NIPSNAP1 NIPSNAP2 NKIRAS2 NLRX1 NME1 NOLC1 NOMO1 NONO NOP2
NOP58 NPM1 NQO2 NR2C2 NR2F2 NR2F6 NRAS NRBP1 NRDC NRG1 NSDHL NSF NSMAF NSMCE3 NSUN2 NSUN5 NTPCR NUAK1 NUB1 NUCLEOLIN NUDC NUDCD1 NUDT21 NUDT4 NUF2
NUMA1 NUP107 NUP153 NUP155 NUP205 NUP210 NUP214 NUP37 NUP50 NUP93 OAT OCIAD2 OGDH OGDHL OLA1 OPLAH ORC2 ORC3 OSBP OSBPL10 OSBPL11 OSBPL3 OSBPL8 OSGEP OTULINL
OXSR1 P4HA1 PA2G4 PABPC1 PABPC3 PABPC4 PABPN1 PACSIN2 PAFAH1B2 PAICS PAK1 PAK4 PARP1 PARP4 PARVA PARVB PAXIP1 PBRM1 PCBP1 PCBP2 PCF11 PCMT1 PCNA PCNT PCTP
PCYOX1 PDAP1 PDCD10 PDCD4 PDCD5 PDCD6 PDCD6IP PDGFRB PDHA1 PDHB PDIA3 PDIA4 PDIA6 PDLIM5 PDLIM7 PDPK1 PDS5A PDS5B PDXK PDZD8 PEF1 PELO PELP1 PFKFB2 PFKL
PFKM PFKP PGAM1 PGAM5 PGK1 PGRMC1 PGRMC2 PHACTR4 PHB1 PHB2 PHGDH PHLDA2 PHLDA3 PHLDB1 PI4KA PICALM PICK1 PIGK PIGS PIK3C2B PIK3R1 PIK3R4 PIKFYVE PIM1 PIN1
PIP PIP4K2C PITPNA PITPNB PITPNM1 PKM PKN1 PKN2 PKP3 PLA2G4A PLA2G4B PLAA PLCB3 PLCD3 PLEC PLEK2 PLEKHA1 PLEKHA2 PLEKHA5 PLEKHA7 PLEKHF2 PLEKHG3 PLEKHH1 PLIN3 PLK1
PLLP PLOD1 PLOD3 PLRG1 PLS1 PLS3 PLXNB2 PMF1 PMS2 PNN POFUT2 POGZ POLD1 POLDIP2 POLE POLR1A POLR1C POLR2A POLR2B POLR2C POLR2E POLR2H POLR3D POLR3E POTEE
PPA1 PPA2 PPFIA1 PPIA PPIB PPID PPL PPM1A PPM1B PPM1D PPP1CA PPP1CB PPP1CC PPP1R7 PPP1R9B PPP2CA PPP2CB PPP2R1A PPP2R1B PPP2R2A PPP2R5C PPP2R5E PPP4R3A PPP5C PPP6C
PPP6R3 PPT1 PRAF2 PRCC PRDX1 PRDX2 PRDX3 PRDX4 PRDX6 PRKAA1 PRKAA2 PRKAB1 PRKAB2 PRKACA PRKACB PRKAG1 PRKAG2 PRKAR2A PRKCA PRKCB PRKCD PRKCE PRKCI PRKCSH PRKDC
PRMT1 PRMT5 PRP4K PRPF19 PRPF3 PRPF38B PRPF39 PRPF4 PRPF40A PRPF6 PRPF8 PRPS2 PRR4 PRRC1 PSAP PSEN1 PSIP1 PSMA2 PSMA4 PSMA5 PSMA6 PSMA7 PSMB1 PSMB2 PSMB3
PSMB4 PSMB5 PSMC1 PSMC2 PSMC3 PSMC4 PSMC5 PSMC6 PSMD1 PSMD11 PSMD12 PSMD13 PSMD14 PSMD2 PSMD3 PSMD4 PSMD6 PSMD7 PSMG1 PSMG2 PSPC1 PSTPIP2 PTBP1 PTBP2 PTBP3
PTER PTGES2 PTGES3 PTGFRN PTK2 PTK2B PTOV1 PTP4A1 PTPN1 PTPN6 PTPN9 PUF60 PUM1 PUM2 PURA PWP1 PYCR2 PYGB QARS QKI RAB10 RAB11A RAB11B RAB13 RAB14
RAB15 RAB17 RAB18 RAB19 RAB1A RAB1B RAB20 RAB21 RAB23 RAB25 RAB2A RAB33B RAB35 RAB3GAP1 RAB3GAP2 RAB43 RAB4A RAB5A RAB5B RAB5C RAB6A RAB7A RAB8A RAB9A RABAC1
RABEP1 RABL2A RABL3 RABL6 RAC1 RAC2 RACGAP1 RACK1 RAD18 RAD21 RAD23B RAD50 RAE1 RAI14 RALA RALB RALY RAN RANBP1 RANBP17 RANBP2 RANGAP1 RAP1A RAP1B RAP1GDS1
RAP2B RAPGEF4 RARS1 RASL11A RASSF1 RASSF5 RAVER1 RB1 RBBP4 RBBP5 RBBP6 RBBP7 RBM10 RBM12 RBM12B RBM14 RBM15 RBM15B RBM17 RBM22 RBM3 RBM39 RBM4 RBM45 RBM7
RBMX RBMXL2 RBX1 RCBTB1 RCC1 RCC2 RCN2 RCOR1 RDH11 RDH13 RDX REPS1 RFC2 RFC3 RFC4 RFC5 RFX1 RFX5 RGS2 RGS4 RHBDD2 RHEB RHOA RHOC RHOF
RHOG RHOQ RHOT1 RHOT2 RIC8A RIF1 RIGI RIMS1 RIN1 RING1 RINT1 RIOK1 RMND1 RNF130 RNF17 RNF2 RNF32-DT RNH1 RNPEP RNPS1 ROCK1 ROCK2 RPA1 RPA2 RPL10
RPL10A RPL11 RPL12 RPL13 RPL13A RPL14 RPL15 RPL17 RPL18 RPL18A RPL19 RPL21 RPL22 RPL23 RPL23A RPL24 RPL27 RPL27A RPL28 RPL29 RPL3 RPL30 RPL31 RPL35 RPL35A
RPL36 RPL37A RPL38 RPL4 RPL5 RPL6 RPL7 RPL7A RPL8 RPLP0 RPLP1 RPLP2 RPN1 RPN2 RPRD1B RPS10 RPS11 RPS12 RPS13 RPS14 RPS15 RPS15A RPS16 RPS17 RPS18
RPS19 RPS2 RPS20 RPS21 RPS23 RPS24 RPS25 RPS26 RPS27 RPS28 RPS29 RPS3 RPS3A RPS4X RPS5 RPS6 RPS6KA1 RPS6KA2 RPS6KA3 RPS6KA4 RPS6KA5 RPS6KA6 RPS6KB2 RPS7 RPS8
RPS9 RPSA RRAS RRAS2 RRBP1 RRM1 RRP1 RSF1 RSU1 RTCB RTN3 RTN4 RTRAF RUFY1 RUVBL1 RUVBL2 RXRB S100A11 S100A7 S100A8 S100A9 SACK1H SACM1L SAFB SAFB2
SAMHD1 SAR1A SAR1B SARNP SART1 SART3 SCAF8 SCAMP1 SCAMP2 SCAMP3 SCAMP4 SCARB2 SCCPDH SCFD1 SCFD2 SCO2 SCP2 SCRIB SCYL1 SCYL2 SDF2L1 SDF4 SDHA SEC22B SEC23A
SEC23B SEC24B SEC24C SEC31A SEC31B SEC61A1 SEC61A2 SEC61B SEC61G SEC63 SEH1L SEL1L SELENBP1 SENP3 SEPTIN10 SEPTIN11 SEPTIN14 SEPTIN2 SEPTIN7 SEPTIN8 SEPTIN9 SERBP1 SERPINA12 SERPINB1 SERPINB12
SERPINB6 SERPINB8 SERPINH1 SERTAD1 SET SETD3 SETX SF1 SF3A1 SF3A2 SF3A3 SF3B1 SF3B2 SF3B3 SF3B4 SFI1 SFPQ SFT2D2 SFT2D3 SFXN1 SFXN3 SGK3 SGPL1 SGTA SH2D3A
SH3BP1 SH3GL2 SH3GLB1 SH3GLB2 SHB SHC1 SHD SHOC2 SHROOM3 SIGMAR1 SIK2 SIK3 SIN3A SIPA1 SIPA1L3 SIRT7 SKP1 SLC16A1 SLC1A5 SLC25A1 SLC25A10 SLC25A11 SLC25A12 SLC25A13 SLC25A19
SLC25A21 SLC25A22 SLC25A24 SLC25A3 SLC25A33 SLC25A4 SLC25A5 SLC25A6 SLC2A1 SLC30A9 SLC34A2 SLC39A7 SLC3A2 SLC7A5 SLK SMAD2 SMAD4 SMAP2 SMARCA2 SMARCA4 SMARCA5 SMARCAD1 SMARCB1 SMARCC1 SMARCC2
SMARCD1 SMARCE1 SMC1A SMC2 SMC3 SMC4 SMCHD1 SMG1 SMN2 SNAP23 SNAP29 SNAPC4 SNAPIN SND1 SNF8 SNHG32 SNPH SNRNP200 SNRNP40 SNRNP70 SNRPA SNRPA1 SNRPB SNRPB2 SNRPC
SNRPD1 SNRPD2 SNRPD3 SNRPE SNRPF SNRPG SNTA1 SNTB2 SNU13 SNUPN SNW1 SNX1 SNX12 SNX13 SNX14 SNX15 SNX17 SNX2 SNX27 SNX3 SNX4 SNX5 SNX6 SNX7 SNX8
SNX9 SORBS1 SPAG17 SPAG5 SPATA7 SPC25 SPECC1L SPEN SPR SPTAN1 SPTBN1 SPTLC1 SPTLC2 SQOR SQSTM1 SREK1 SRI SRP14 SRP19 SRP54 SRP68 SRP72 SRP9 SRPK1 SRPRA
SRPRB SRPX SRRM1 SRRM2 SRRT SRSF1 SRSF10 SRSF11 SRSF2 SRSF3 SRSF4 SRSF5 SRSF6 SRSF7 SRSF9 SSB SSBP1 SSR1 SSR3 SSR4 SSRP1 SSUH2 ST13 ST13P4 STAB1
STAG1 STAG2 STAM STAMBPL1 STARD10 STARD5 STARD7 STAT1 STAT2 STAT3 STAT5A STAT5B STAT6 STAU1 STEAP3 STIP1 STK10 STK24 STK3 STK33 STK38 STK39 STK4 STOM STOML2
STON2 STRAP STRBP STRN3 STT3A STT3B STUB1 STX12 STX16 STX17 STX18 STX3 STX4 STX5 STX7 STXBP2 STXBP3 STXBP5 SUB1 SUCLA2 SUGT1 SUMO1 SUMO2 SUN2 SUPT16H
SUPT5H SUPV3L1 SURF4 SWAP70 SYK SYMPK SYNCRIP SYNE2 SYNJ2BP TAF12 TAF15 TAF5L TAF9 TAGLN2 TALDO1 TANC2 TANK TAOK1 TAOK3 TAP1 TAP2 TAPBP TARDBP TARS1 TARS2
TBC1D1 TBC1D10B TBC1D15 TBC1D17 TBC1D4 TBC1D9B TBCD TBK1 TBKBP1 TBL1XR1 TCP1 TEC TECR TELO2 TFAM TFG TFRC TGFBRAP1 TGM2 TGM3 THAP1 THEM6 THOC1 THOC2 THOC6
THRAP3 TIA1 TIAL1 TIMM13 TIMM23 TIMM50 TIMMDC1 TJP1 TJP2 TK1 TKFC TKT TLE3 TLN1 TLN2 TM9SF1 TM9SF4 TMED1 TMED10 TMED2 TMED9 TMEM109 TMEM160 TMEM161A TMEM33
TMOD2 TMOD3 TMPO TMX1 TNFAIP2 TNFAIP8 TNFRSF1B TNIK TNK1 TNK2 TNPO1 TNPO2 TNRC6B TOM1 TOMM22 TOMM70 TOR1AIP1 TOX4 TP53 TP53BP1 TP53BP2 TP53I3 TPD52 TPD52L2 TPM3
TPP1 TPR TPT1 TPX2 TRA2A TRAFD1 TRAP1 TRAPPC3 TRAPPC4 TRAPPC5 TRIM21 TRIM24 TRIM28 TRIM37 TRIM41 TRIP12 TRIP13 TRMT1L TRRAP TRUB1 TSC1 TSG101 TSLIG3B TSPAN8 TTC19
TTC39B TTC9C TTI1 TTK TTLL12 TTN TUBA1A TUBA1B TUBA1C TUBA3C TUBA3E TUBA4A TUBAL3 TUBB TUBB1 TUBB2A TUBB2B TUBB3 TUBB4A TUBB4B TUBB6 TUBB8 TUBG1 TUBGCP2 TUBGCP3
TUBGCP4 TUFM TWF1 TXLNA TXLNG TXN TXNDC5 U2AF1 U2AF2 U2SURP UBA1 UBA5 UBA52 UBA7 UBC UBD UBE2L3 UBE2M UBE2N UBE2O UBE2Q1 UBE2S UBE3C UBL4A UBN1
UBQLN1 UBQLN2 UBQLN4 UBXN1 UCHL3 UCHL5 UCK2 UHRF1 ULK3 UMPS UNC45A UNC93B1 UPF1 UPF2 UQCRC2 URGCP USE1 USH1C USO1 USP10 USP15 USP24 USP39 USP48 USP7
USP8 USP9X UTRN VAC14 VAMP3 VAMP7 VAMP8 VAPA VAPB VARS1 VASP VAT1 VAV2 VCL VCP VDAC1 VDAC2 VIM VIPAS39 VPS11 VPS16 VPS18 VPS25 VPS26A VPS28
VPS29 VPS33A VPS33B VPS35 VPS36 VPS37B VPS39 VPS45 VPS4A VPS4B VPS51 VPS52 VPS54 VRK1 VSNL1 VTA1 VTI1A VWA8 WAPL WASF2 WASH2P WASHC2A WASHC2C WASHC3 WASHC4
WASHC5 WASL WDFY1 WDFY3 WDR11 WDR18 WDR33 WDR5 WDR6 WDR77 WIZ WLS WNK1 WRNIP1 XPO1 XPO4 XPO5 XPO6 XPO7 XPOT XRCC4 XRCC5 XRCC6 XRN2 YAE1
YBEY YBX1 YBX3 YEATS4 YES1 YIF1A YKT6 YLPM1 YME1L1 YTHDC2 YTHDF2 YWHAB YWHAE YWHAG YWHAH YWHAQ YWHAZ YY1 ZBTB7C ZC3H15 ZC3HC1 ZCCHC8 ZFPL1 ZFYVE1 ZMPSTE24
ZNF326 ZNF638 ZW10 ZWILCH ZWINT ZYX
